# TETRACAINE

Organism: Homo sapiens
Source: Probes & Drugs

Targets (38):
- SCN9A (sodium voltage-gated channel alpha subunit 9): biochemical pActivity 6.49; cellular pActivity 6.4
- HTR2B (5-hydroxytryptamine receptor 2B): biochemical pActivity 5.85; cellular pActivity 4.48
- SCN4A (sodium voltage-gated channel alpha subunit 4): blocker; drug target
- SCN8A (sodium voltage-gated channel alpha subunit 8): biochemical pActivity 6.28; cellular pActivity 6.28
- PMP22 (peripheral myelin protein 22): biochemical pActivity 5.52
- DRD4 (dopamine receptor D4): biochemical pActivity 5.38
- GMNN (geminin DNA replication inhibitor): biochemical pActivity 4.7
- NTSR1 (neurotensin receptor 1): biochemical pActivity 5.0
- DRD3 (dopamine receptor D3): biochemical pActivity 4.7
- KDM4E (lysine demethylase 4E): biochemical pActivity 4.5
- MAOA (monoamine oxidase A): biochemical pActivity 5.93; cellular pActivity 6.5
- MAPK1 (mitogen-activated protein kinase 1): biochemical pActivity 4.8
- HTR2C (5-hydroxytryptamine receptor 2C): cellular pActivity 5.63
- SCN10A (sodium voltage-gated channel alpha subunit 10): blocker; drug target
- SCN3A (sodium voltage-gated channel alpha subunit 3): biochemical pActivity 5.94
- SIGMAR1 (sigma receptor chaperone 1): cellular pActivity 5.96
- AMPC: biochemical pActivity 4.05
- CNGA1 (cyclic nucleotide gated channel subunit alpha 1): biochemical pActivity 5.04
- SCN2A (sodium voltage-gated channel alpha subunit 2): biochemical pActivity 5.94
- ACHE (acetylcholinesterase (Yt blood group)): biochemical pActivity 5.09
- SLC6A3 (solute carrier family 6 member 3): biochemical pActivity 4.66
- RYR2 (ryanodine receptor 2): modulator
- SCN7A (sodium voltage-gated channel alpha subunit 7): biochemical pActivity 7.25
- SCN5A (sodium voltage-gated channel alpha subunit 5): biochemical pActivity 6.24; cellular pActivity 6.24
- HRH2 (histamine receptor H2): biochemical pActivity 5.39
- BLM (BLM RecQ like helicase): biochemical pActivity 5.2
- SCN1A (sodium voltage-gated channel alpha subunit 1): biochemical pActivity 5.94
- NFO: biochemical pActivity 6.0
- HRH1 (histamine receptor H1): biochemical pActivity 5.1
- CNR1 (cannabinoid receptor 1): biochemical pActivity 9.22
- SCN11A (sodium voltage-gated channel alpha subunit 11): biochemical pActivity 4.49
- HRH3 (histamine receptor H3): biochemical pActivity 4.62
- LMNA (lamin A/C): biochemical pActivity 5.15
- CYP1A2 (cytochrome P450 family 1 subfamily A member 2): biochemical pActivity 4.8
- RYR1 (ryanodine receptor 1): modulator
- CHRM1 (cholinergic receptor muscarinic 1): biochemical pActivity 4.7
- HTR2A (5-hydroxytryptamine receptor 2A): biochemical pActivity 5.49; cellular pActivity 5.74
- KCNH2 (potassium voltage-gated channel subfamily H member 2): biochemical pActivity 4.59
